Organism: Danio rerio
Source: Alliance of Genome Resources disease annotations
Evidence codes: IEA electronic annotation

Associated genes (2):
- pcdh15a (protocadherin-related 15a): implicated via orthology, IEA based on PCDH15 (Hsa), Pcdh15 (Mmu)
- pcdh15b (protocadherin-related 15b): implicated via orthology, IEA based on PCDH15 (Hsa), Pcdh15 (Mmu)

Disease: autosomal recessive nonsyndromic deafness 23
An autosomal recessive nonsyndromic deafness that is characterized by prelingual onset with severe to profound, stable hearing loss and has material basis in mutation in the PCDH15 gene on chromosome 10q21.
Identifier: DOID:0110481
Synonyms: autosomal recessive deafness 23; AUTOSOMAL RECESSIVE NONSYNDROMIC HEARING LOSS 23; DFNB23
Parent terms: is a autosomal recessive nonsyndromic deafness
